# positive regulation of neurotrophin production (GO:0032901)

Organism: Mus musculus
Source: miEAA, GO Annotations indirect mature

microRNAs (12):
mmu-miR-344d-3p, mmu-miR-126a-5p, mmu-miR-669a-3-3p, mmu-miR-210-3p, mmu-miR-669a-3p, mmu-miR-425-5p, mmu-miR-1912-3p, mmu-miR-410-3p, mmu-miR-15a-5p, mmu-miR-669o-3p, mmu-miR-344e-3p, mmu-miR-17-5p
